Organism: Homo sapiens
Source: TFLink, small- and large-scale evidence (part 2 of 5)

Targets, continued:
EFCAB6, EFCAB7, EFCC1, EFEMP1, EFEMP2, EFHB, EFHC1, EFHC2, EFHD1, EFHD2, EFL1, EFNA1, EFNA2, EFNA3, EFNA4, EFNA5, EFNB1, EFNB2, EFNB3, EFR3A, EFR3B, EFS, EFTUD2, EGF, EGFL7,
EGFLAM, EGFR, EGLN1, EGLN2, EGLN3, EGR1, EGR2, EGR3, EGR4, EHBP1, EHBP1L1, EHD1, EHD2, EHD3, EHD4, EHF, EHHADH, EHMT1, EHMT2, EI24, EID1, EID2, EID2B, EID3, EIF1,
EIF1AD, EIF1AX, EIF1AY, EIF1B, EIF2A, EIF2AK1, EIF2AK2, EIF2AK3, EIF2AK4, EIF2B1, EIF2B2, EIF2B3, EIF2B4, EIF2B5, EIF2D, EIF2S1, EIF2S2, EIF2S3, EIF3A, EIF3B, EIF3D, EIF3E, EIF3F, EIF3G, EIF3H,
EIF3I, EIF3J, EIF3K, EIF3L, EIF3M, EIF4A1, EIF4A2, EIF4A3, EIF4B, EIF4E, EIF4E1B, EIF4E2, EIF4E3, EIF4EBP1, EIF4EBP2, EIF4EBP3, EIF4ENIF1, EIF4G1, EIF4G2, EIF4G3, EIF4H, EIF5, EIF5A, EIF5A2, EIF5B,
EIF6, EIPR1, ELAC1, ELAC2, ELANE, ELAPOR1, ELAPOR2, ELAVL1, ELAVL2, ELAVL3, ELAVL4, ELF1, ELF2, ELF3, ELF4, ELFN2, ELK1, ELK3, ELK4, ELL, ELL2, ELL3, ELMO1, ELMO2, ELMO3,
ELMOD1, ELMOD2, ELMOD3, ELN, ELOA, ELOB, ELOC, ELOF1, ELOVL1, ELOVL2, ELOVL3, ELOVL4, ELOVL5, ELOVL6, ELOVL7, ELP1, ELP2, ELP3, ELP4, ELP5, ELP6, EMC1, EMC10, EMC2, EMC3,
EMC4, EMC6, EMC7, EMC8, EMC9, EMD, EME1, EME2, EMG1, EMID1, EMILIN2, EMILIN3, EML1, EML2, EML3, EML4, EML5, EML6, EMP2, EMP3, EMSY, EMX1, EMX2, EN1, EN2,
ENAH, ENC1, ENDOD1, ENDOG, ENDOV, ENGASE, ENHO, ENKD1, ENKUR, ENO1, ENO2, ENO3, ENO4, ENOPH1, ENOSF1, ENOX1, ENOX2, ENPP1, ENPP2, ENPP3, ENPP4, ENPP5, ENSA, ENTPD2, ENTPD3,
ENTPD4, ENTPD5, ENTPD6, ENTPD7, ENTPD8, ENTR1, ENTREP1, ENTREP2, ENTREP3, ENY2, EOGT, EOLA1, EOLA2, EOMES, EP300, EP400, EP400P1, EPAS1, EPB41, EPB41L1, EPB41L2, EPB41L3, EPB41L4A, EPB41L4B, EPB41L5,
EPB42, EPC1, EPC2, EPCAM, EPG5, EPGN, EPHA1, EPHA10, EPHA2, EPHA3, EPHA4, EPHA5, EPHA6, EPHA7, EPHA8, EPHB2, EPHB3, EPHB4, EPHB6, EPHX1, EPHX2, EPHX3, EPHX4, EPM2A, EPM2AIP1,
EPN1, EPN2, EPN3, EPO, EPOR, EPPK1, EPRS1, EPS15, EPS15L1, EPS8, EPS8L1, EPS8L2, EPSTI1, ERAL1, ERAP1, ERAP2, ERAS, ERBB2, ERBB3, ERBB4, ERBIN, ERC1, ERC2, ERCC1, ERCC2,
ERCC3, ERCC4, ERCC5, ERCC6, ERCC6L, ERCC6L2, ERCC8, EREG, ERF, ERFE, ERFL, ERG28, ERGIC1, ERGIC2, ERGIC3, ERH, ERI1, ERI2, ERI3, ERICH1, ERICH3, ERICH5, ERICH6, ERICH6B, ERLEC1,
ERLIN1, ERLIN2, ERMAP, ERMARD, ERMP1, ERN1, ERN2, ERO1A, ERO1B, ERP27, ERP29, ERP44, ERRFI1, ERV3-1, ERVFRD-1, ERVK3-1, ESAM, ESCO1, ESCO2, ESD, ESF1, ESPL1, ESPN, ESR2, ESRP1,
ESRP2, ESRRA, ESRRG, ESS2, ESYT1, ESYT2, ESYT3, ETAA1, ETF1, ETFA, ETFB, ETFBKMT, ETFDH, ETFRF1, ETHE1, ETNK1, ETNK2, ETNPPL, ETS1, ETS2, ETV1, ETV2, ETV3, ETV4, ETV5,
ETV6, ETV7, EVA1B, EVA1C, EVC, EVC2, EVI2B, EVI5, EVI5L, EVL, EVX1, EVX2, EWSR1, EXD1, EXD2, EXD3, EXO1, EXO5, EXOC1, EXOC1L, EXOC2, EXOC3, EXOC3L1, EXOC3L2, EXOC3L4,
EXOC4, EXOC5, EXOC6, EXOC6B, EXOC7, EXOC8, EXOG, EXOSC1, EXOSC10, EXOSC2, EXOSC3, EXOSC4, EXOSC5, EXOSC6, EXOSC7, EXOSC8, EXOSC9, EXPH5, EXT1, EXT2, EXTL2, EXTL3, EYA2, EYA3, EYA4,
EZH1, EZH2, EZR, F10, F11, F11R, F12, F2, F2R, F2RL1, F2RL2, F2RL3, F3, F5, F7, F8, FA2H, FAABTP, FAAH, FAAH2, FAAP100, FAAP20, FAAP24, FABP3, FABP5,
FABP6, FABP7, FADD, FADS1, FADS2, FADS3, FADS6, FAF1, FAF2, FAH, FAHD1, FAHD2A, FAHD2B, FAIM, FAM107B, FAM110A, FAM110B, FAM110C, FAM111A, FAM111B, FAM114A1, FAM114A2, FAM117A, FAM117B, FAM120A,
FAM120A2P, FAM120AOS, FAM120B, FAM120C, FAM124A, FAM124B, FAM131A, FAM131B, FAM131C, FAM133A, FAM133B, FAM135A, FAM135B, FAM13A, FAM13B, FAM13C, FAM149A, FAM149B1, FAM151A, FAM151B, FAM156A, FAM161A, FAM161B, FAM162A, FAM162B,
FAM163A, FAM167A, FAM168A, FAM168B, FAM169A, FAM171A1, FAM171A2, FAM171B, FAM174A, FAM174B, FAM174C, FAM177A1, FAM177B, FAM178B, FAM181B, FAM182B, FAM184A, FAM184B, FAM185A, FAM186A, FAM187A, FAM193A, FAM193B, FAM199X, FAM204A,
FAM20A, FAM20B, FAM20C, FAM216A, FAM217B, FAM218A, FAM219A, FAM219B, FAM220A, FAM221A, FAM221B, FAM222A, FAM222B, FAM227A, FAM227B, FAM228B, FAM229B, FAM234A, FAM234B, FAM237A, FAM237B, FAM240C, FAM241A, FAM241B, FAM24B,
FAM32A, FAM3A, FAM3B, FAM3C, FAM43A, FAM43B, FAM47E, FAM50A, FAM50B, FAM53A, FAM53B, FAM53C, FAM76A, FAM76B, FAM78A, FAM78B, FAM81A, FAM81B, FAM86C1P, FAM89A, FAM89B, FAM8A1, FAM91A1, FAM9B, FAN1,
FANCA, FANCB, FANCC, FANCD2, FANCE, FANCG, FANCI, FANCL, FANCM, FANK1, FAR1, FAR2, FARP1, FARP2, FARS2, FARSB, FAS, FASN, FASTK, FASTKD1, FASTKD2, FASTKD3, FASTKD4, FASTKD5, FAT1,
FAT2, FAT4, FAU, FAXC, FAXDC2, FBF1, FBH1, FBL, FBLL1, FBLN1, FBLN2, FBLN5, FBLN7, FBN1, FBN3, FBP1, FBRS, FBRSL1, FBXL12, FBXL13, FBXL14, FBXL15, FBXL16, FBXL17, FBXL18,
FBXL19, FBXL2, FBXL20, FBXL3, FBXL4, FBXL5, FBXL6, FBXL7, FBXL8, FBXL9P, FBXO10, FBXO11, FBXO15, FBXO16, FBXO17, FBXO2, FBXO21, FBXO22, FBXO24, FBXO25, FBXO27, FBXO28, FBXO3, FBXO30, FBXO31,
FBXO32, FBXO33, FBXO34, FBXO36, FBXO38, FBXO39, FBXO4, FBXO41, FBXO42, FBXO43, FBXO44, FBXO45, FBXO46, FBXO47, FBXO48, FBXO5, FBXO6, FBXO7, FBXO8, FBXO9, FBXW11, FBXW2, FBXW4, FBXW5, FBXW7,
FBXW8, FBXW9, FCF1, FCGR2A, FCGRT, FCHO1, FCHO2, FCHSD1, FCHSD2, FCRL4, FCRLA, FCRLB, FCSK, FDFT1, FDPS, FDX1, FDX2, FDXACB1, FDXR, FECH, FEM1A, FEM1B, FEN1, FER, FER1L5,
FERD3L, FERMT1, FERMT2, FERMT3, FERRY3, FEV, FEZ1, FEZ2, FEZF1, FFAR4, FGD1, FGD4, FGD5, FGD6, FGF10, FGF11, FGF13, FGF14, FGF16, FGF18, FGF19, FGF2, FGF20, FGF21, FGF22,
FGF4, FGF5, FGF9, FGFBP3, FGFR1, FGFR1OP2, FGFR2, FGFR3, FGFR4, FGFRL1, FGGY, FGL1, FGR, FH, FHAD1, FHDC1, FHIP1A, FHIP1B, FHIP2A, FHIP2B, FHIT, FHL2, FHL3, FHOD1, FHOD3,
FIBCD1, FIBIN, FIBP, FICD, FIG4, FIGLA, FIGN, FIGNL1, FIGNL2, FILIP1L, FIMP1, FIP1L1, FIRRM, FIS1, FITM2, FIZ1, FJX1, FKBP10, FKBP11, FKBP14, FKBP15, FKBP1A, FKBP1B, FKBP2, FKBP3,
FKBP4, FKBP5, FKBP7, FKBP8, FKBP9, FKBPL, FKRP, FKTN, FLAD1, FLCN, FLI1, FLII, FLNA, FLNB, FLNC, FLOT1, FLOT2, FLRT2, FLRT3, FLT1, FLT3, FLT3LG, FLT4, FLVCR1, FLVCR2,
FLYWCH1, FLYWCH2, FMC1, FMN1, FMNL1, FMNL2, FMNL3, FMO4, FMO5, FMR1, FN1, FN3K, FN3KRP, FNBP1, FNBP1L, FNBP4, FNDC1, FNDC10, FNDC11, FNDC3A, FNDC3B, FNDC4, FNDC5, FNDC8, FNIP1,
FNIP2, FNTA, FNTB, FOCAD, FOLR1, FOLR3, FOS, FOSB, FOSL1, FOSL2, FOXA1, FOXA2, FOXA3, FOXB1, FOXB2, FOXC1, FOXC2, FOXD1, FOXD3, FOXE1, FOXF1, FOXF2, FOXH1, FOXI2, FOXI3,
FOXJ1, FOXJ2, FOXJ3, FOXK1, FOXK2, FOXL1, FOXL2, FOXL2NB, FOXM1, FOXN2, FOXN3, FOXN4, FOXO1, FOXO3, FOXO4, FOXO6, FOXP1, FOXP2, FOXP4, FOXQ1, FOXRED1, FOXRED2, FOXS1, FPGS, FPGT,
FRA10AC1, FRAS1, FRAT1, FRAT2, FREM1, FREM2, FREM3, FRG1, FRMD3, FRMD4A, FRMD4B, FRMD5, FRMD6, FRMD8, FRMPD1, FRMPD4, FRRS1, FRRS1L, FRS2, FRS3, FRY, FRYL, FRZB, FSAF1, FSBP,
FSCN1, FSD1, FSD1L, FSIP1, FSIP2, FST, FSTL1, FSTL3, FSTL4, FSTL5, FTCD, FTCDNL1, FTH1, FTL, FTO, FTSJ1, FTSJ3, FUBP1, FUBP3, FUCA1, FUCA2, FUNDC1, FUNDC2, FUOM, FURIN,
FUS, FUT1, FUT2, FUT4, FUT8, FUT9, FUZ, FXN, FXR1, FXR2, FXYD3, FXYD5, FXYD6, FXYD7, FYB1, FYB2, FYCO1, FYN, FYRD1, FYTTD1, FZD1, FZD10, FZD2, FZD3, FZD4,
FZD5, FZD6, FZD7, FZD8, FZD9, FZR1, G0S2, G2E3, G3BP1, G3BP2, G6PC3, G6PD, GAA, GAB1, GAB2, GAB3, GABARAP, GABARAPL1, GABARAPL2, GABBR1, GABBR2, GABPA, GABPB1, GABPB2, GABRA1,
GABRA3, GABRA5, GABRA6, GABRB1, GABRB2, GABRB3, GABRD, GABRE, GABRG1, GABRG2, GABRG3, GABRP, GABRQ, GAD1, GAD2, GADD45A, GADD45B, GADD45G, GADD45GIP1, GADL1, GAK, GAL3ST1, GAL3ST2, GAL3ST3, GAL3ST4,
GALC, GALE, GALK1, GALK2, GALM, GALNS, GALNT1, GALNT10, GALNT11, GALNT12, GALNT13, GALNT16, GALNT17, GALNT18, GALNT2, GALNT3, GALNT4, GALNT5, GALNT6, GALNT7, GALNT9, GALNTL5, GALNTL6, GALR1, GALR2,
GALR3, GALT, GAMT, GAN, GANAB, GANC, GAP43, GAPDH, GAPDHS, GAPVD1, GAR1, GAREM1, GAREM2, GARIN1B, GARIN5A, GARIN5B, GARNL3, GARRE1, GARS1, GART, GAS1, GAS2, GAS2L1, GAS2L2, GAS2L3,
GAS6, GAS7, GASK1A, GASK1B, GATA1, GATA2, GATA3, GATA4, GATA5, GATA6, GATAD1, GATAD2A, GATAD2B, GATB, GATC, GATD1, GATM, GBA1, GBA2, GBF1, GBP2, GBP4, GBX1, GBX2, GCA,
GCAT, GCC1, GCC2, GCDH, GCFC2, GCGR, GCH1, GCHFR, GCK, GCKR, GCLC, GCLM, GCM2, GCN1, GCNT1, GCNT2, GCSH, GDA, GDAP1, GDAP1L1, GDAP2, GDE1, GDF1, GDF10, GDF11,
GDF15, GDF2, GDF5, GDF6, GDF7, GDF9, GDI1, GDI2, GDNF, GDPD1, GDPD2, GDPD3, GDPD5, GDPGP1, GEM, GEMIN2, GEMIN4, GEMIN5, GEMIN6, GEMIN7, GEMIN8, GEN1, GET1, GET3, GET4,
GFAP, GFER, GFI1, GFI1B, GFM1, GFM2, GFOD1, GFOD2, GFPT1, GFPT2, GFRA1, GFRA2, GFRA4, GFUS, GFY, GGA1, GGA2, GGA3, GGACT, GGCT, GGCX, GGH, GGN, GGNBP2, GGPS1,
GGT7, GH2, GHDC, GHITM, GHR, GHRHR, GHRL, GHSR, GID4, GID8, GIGYF1, GIGYF2, GIN1, GINM1, GINS1, GINS2, GINS3, GINS4, GIPC1, GIPC2, GIPC3, GIPR, GIT1, GIT2, GJA3,
GJA5, GJB2, GJB3, GJB6, GJC1, GJC3, GJD2, GJD3, GK, GK5, GKAP1, GLA, GLB1, GLB1L, GLB1L2, GLB1L3, GLCCI1, GLCE, GLDC, GLE1, GLG1, GLI1, GLI2, GLI3, GLI4,
GLIPR1, GLIPR1L1, GLIPR1L2, GLIPR2, GLIS1, GLIS2, GLIS3, GLMN, GLMP, GLO1, GLOD4, GLOD5, GLP1R, GLRA1, GLRA3, GLRB, GLRX, GLRX3, GLRX5, GLS, GLS2, GLT1D1, GLT8D1, GLT8D2, GLTP,
GLUD1, GLUD2, GLUL, GLYATL1, GLYATL2, GLYCTK, GLYR1, GM2A, GMCL1, GMDS, GMEB1, GMEB2, GMFB, GMFG, GMIP, GMNN, GMPPA, GMPPB, GMPR, GMPR2, GMPS, GNA11, GNA12, GNA13, GNA14,
GNA15, GNAI1, GNAI2, GNAI3, GNAL, GNAO1, GNAQ, GNAS, GNAT2, GNAZ, GNB1, GNB1L, GNB2, GNB4, GNB5, GNE, GNG10, GNG11, GNG12, GNG2, GNG3, GNG4, GNG5, GNG7, GNG8,
GNGT1, GNGT2, GNL1, GNL2, GNL3, GNL3L, GNMT, GNPAT, GNPDA1, GNPDA2, GNPNAT1, GNPTAB, GNPTG, GNRH2, GNS, GOLGA1, GOLGA2, GOLGA3, GOLGA4, GOLGA5, GOLGA7, GOLGA7B, GOLGA8A, GOLGA8B, GOLGB1,
GOLIM4, GOLM1, GOLM2, GOLPH3, GOLPH3L, GOLT1A, GOLT1B, GON4L, GON7, GOPC, GORAB, GORASP1, GORASP2, GOSR1, GOSR2, GOT1, GOT1L1, GOT2, GP1BB, GP6, GPA33, GPAA1, GPALPP1, GPAM, GPANK1,
GPAT3, GPAT4, GPATCH1, GPATCH11, GPATCH2, GPATCH2L, GPATCH3, GPATCH4, GPATCH8, GPBP1, GPBP1L1, GPC1, GPC2, GPC3, GPC4, GPC5, GPC6, GPCPD1, GPD1L, GPD2, GPER1, GPHN, GPHRA, GPI, GPKOW,
GPLD1, GPM6A, GPM6B, GPN1, GPN2, GPN3, GPR101, GPR107, GPR108, GPR135, GPR137, GPR137B, GPR137C, GPR139, GPR143, GPR146, GPR148, GPR150, GPR153, GPR155, GPR156, GPR157, GPR158, GPR160, GPR161,
GPR162, GPR17, GPR173, GPR176, GPR180, GPR19, GPR20, GPR21, GPR22, GPR26, GPR27, GPR3, GPR35, GPR37, GPR37L1, GPR39, GPR50, GPR6, GPR63, GPR68, GPR75, GPR83, GPR85, GPRASP2, GPRC5A,
GPRC5B, GPRC5C, GPRIN1, GPRIN2, GPRIN3, GPS1, GPS2, GPSM1, GPSM2, GPSM3, GPT, GPT2, GPX1, GPX2, GPX4, GPX7, GPX8, GRAMD1A, GRAMD1B, GRAMD1C, GRAMD2A, GRAMD2B, GRAMD4, GRAP2, GRB10,
GRB14, GRB2, GRB7, GREB1, GREB1L, GREM1, GREM2, GRHL1, GRHL2, GRHL3, GRHPR, GRIA1, GRIA2, GRIA3, GRIA4, GRID1, GRID2, GRIFIN, GRIK1, GRIK3, GRIK4, GRIK5, GRIN1, GRIN2A, GRIN2B,
GRIN2C, GRIN2D, GRIN3A, GRIN3B, GRINA, GRIP1, GRIP2, GRIPAP1, GRK2, GRK3, GRK4, GRK5, GRK6, GRK7, GRM1, GRM2, GRM3, GRM4, GRM7, GRM8, GRN, GRP, GRPEL1, GRPEL2, GRPR,
GRSF1, GRTP1, GRWD1, GRXCR2, GSAP, GSC, GSC2, GSDMA, GSDMD, GSDME, GSE1, GSG1L, GSK3A, GSK3B, GSKIP, GSN, GSPT1, GSPT2, GSR, GSS, GSTA4, GSTA5, GSTCD, GSTK1, GSTM1,
GSTM2, GSTM3, GSTM4, GSTO1, GSTO2, GSTP1, GSTZ1, GSX1, GSX2, GTF2A1, GTF2A2, GTF2B, GTF2E1, GTF2E2, GTF2F1, GTF2F2, GTF2H1, GTF2H2C, GTF2H3, GTF2H4, GTF2H5, GTF2I, GTF2IRD1, GTF2IRD2, GTF2IRD2B,
GTF3A, GTF3C1, GTF3C2, GTF3C3, GTF3C4, GTF3C5, GTF3C6, GTPBP1, GTPBP10, GTPBP2, GTPBP3, GTPBP4, GTPBP6, GTPBP8, GTSE1, GTSF1, GUCD1, GUCY1A1, GUCY1A2, GUCY1B1, GUF1, GUK1, GULP1, GUSB, GVQW3,
GXYLT1, GXYLT2, GYG1, GYG2, GYPA, GYPB, GYPC, GYPE, GYS1, GZF1, H1-0, H1-10, H1-2, H1-3, H1-4, H1-5, H2AC11, H2AC12, H2AC18, H2AC20, H2AC21, H2AC25, H2AC4, H2AC6, H2AC7,
H2AJ, H2AX, H2AZ1, H2AZ2, H2BC11, H2BC12, H2BC13, H2BC15, H2BC17, H2BC18, H2BC21, H2BC26, H2BC4, H2BC5, H2BC9, H3-3A, H3C1, H4C1, H6PD, HAAO, HABP4, HACD1, HACD2, HACD3, HACD4,
HACE1, HACL1, HACL2, HADH, HADHA, HADHB, HAGH, HAGHL, HAL, HAMP, HAND1, HAND2, HAP1, HAPLN1, HAPLN3, HAPLN4, HAPSTR1, HARBI1, HARS1, HARS2, HAS1, HAS2, HAS3, HASPIN, HAT1,
HAUS1, HAUS2, HAUS3, HAUS4, HAUS5, HAUS6, HAUS7, HAUS8, HAVCR2, HAX1, HBD, HBE1, HBEGF, HBG2, HBM, HBP1, HBQ1, HBS1L, HBZ, HCCS, HCFC1, HCFC1R1, HCFC2, HCK, HCLS1,
HCN1, HCN2, HCN3, HCN4, HCRTR1, HCST, HDAC1, HDAC10, HDAC11, HDAC2, HDAC3, HDAC4, HDAC5, HDAC6, HDAC7, HDAC8, HDAC9, HDDC2, HDDC3, HDGF, HDGFL2, HDGFL3, HDHD2, HDHD3, HDHD5,
HDIP1, HDLBP, HEATR1, HEATR5A, HEATR5B, HEATR6, HEBP1, HEBP2, HECA, HECTD1, HECTD2, HECTD3, HECTD4, HECW1, HECW2, HEG1, HELB, HELLS, HELQ, HELT, HELZ, HELZ2, HEMGN, HEMK1, HEMK2,
HENMT1, HEPACAM2, HEPH, HERC1, HERC3, HERC4, HERC5, HERPUD1, HERPUD2, HES1, HES2, HES3, HES4, HES5, HES6, HES7, HESX1, HEXA, HEXB, HEXD, HEXIM1, HEXIM2, HEY1, HEY2, HEYL,
HFE, HFM1, HGFAC, HGH1, HGS, HGSNAT, HHAT, HHEX, HHIP, HHIPL1, HIBADH, HIBCH, HIC1, HIC2, HID1, HIF1A, HIF1AN, HIF3A, HIGD1A, HIGD1C, HIGD2A, HIGD2B, HIKESHI, HILPDA, HINFP,
HINT2, HINT3, HIP1, HIP1R, HIPK1, HIPK2, HIPK3, HIPK4, HIRA, HIRIP3, HIVEP1, HIVEP3, HJURP, HJV, HK1, HK2, HLA-A, HLA-B, HLA-C, HLA-DMA, HLA-DOA, HLA-DPA1, HLA-F, HLCS, HLF,
HLTF, HLX, HM13, HMBOX1, HMBS, HMCES, HMCN1, HMCN2, HMG20A, HMG20B, HMGA1, HMGA2, HMGB1, HMGB2, HMGB3, HMGCL, HMGCLL1, HMGCR, HMGCS1, HMGN1, HMGN2, HMGN3, HMGN4, HMGN5, HMGXB3,
HMGXB4, HMMR, HMOX2, HMSD, HMX1, HMX2, HMX3, HNF1B, HNF4G, HNMT, HNRNPA0, HNRNPA1, HNRNPA2B1, HNRNPA3, HNRNPAB, HNRNPC, HNRNPD, HNRNPDL, HNRNPF, HNRNPH1, HNRNPH2, HNRNPH3, HNRNPK, HNRNPL, HNRNPLL,
HNRNPM, HNRNPR, HNRNPU, HNRNPUL1, HNRNPUL2, HNRNPUL2-BSCL2, HOATZ, HOMER1, HOMER2, HOMER3, HOMEZ, HOOK1, HOOK2, HOOK3, HORMAD2, HOXA1, HOXA11, HOXA13, HOXA4, HOXA6, HOXA7, HOXB1, HOXB13, HOXB2, HOXB3,
HOXB4, HOXB5, HOXB6, HOXB7, HOXB9, HOXC4, HOXC9, HOXD1, HOXD10, HOXD12, HOXD13, HOXD3, HOXD4, HOXD8, HP1BP3, HPCAL1, HPCAL4, HPD, HPDL, HPF1, HPGD, HPN, HPRT1, HPS1, HPS3,
HPS4, HPS5, HPS6, HPSE, HPSE2, HRAS, HRC, HRH2, HRH3, HRK, HROB, HS1BP3, HS2ST1, HS3ST2, HS3ST3A1, HS3ST3B1, HS3ST4, HS3ST5, HS3ST6, HS6ST1, HS6ST3, HSBP1, HSBP1L1, HSCB, HSD11B1L,
HSD11B2, HSD17B1, HSD17B10, HSD17B11, HSD17B12, HSD17B14, HSD17B3, HSD17B4, HSD17B6, HSD17B7, HSD17B8, HSDL1, HSDL2, HSF1, HSF2, HSF2BP, HSF4, HSH2D, HSP90AA1, HSP90AB1, HSP90B1, HSPA12A, HSPA12B, HSPA13, HSPA14,
HSPA1A, HSPA1B, HSPA1L, HSPA2, HSPA4, HSPA4L, HSPA5, HSPA6, HSPA8, HSPA9, HSPB1, HSPB2, HSPB2-C11orf52, HSPB6, HSPB9, HSPBAP1, HSPBP1, HSPD1, HSPE1, HSPE1-MOB4, HSPG2, HSPH1, HTATIP2, HTATSF1, HTD2,
HTR1A, HTR1B, HTR1E, HTR2C, HTR3A, HTR5A, HTR6, HTR7, HTRA1, HTRA2, HTRA3, HTT, HUNK, HUS1, HUWE1, HVCN1, HYAL2, HYAL3, HYCC1, HYCC2, HYDIN, HYI, HYKK, HYLS1, HYOU1,
HYPK, IARS1, IARS2, IBA57, IBTK, ICA1, ICA1L, ICAM1, ICAM2, ICAM3, ICAM4, ICAM5, ICE1, ICE2, ICMT, ID1, ID2, ID3, ID4, IDE, IDH1, IDH2, IDH3A, IDH3B, IDH3G,
IDI1, IDNK, IDO1, IDS, IDUA, IER2, IER3, IER3IP1, IER5, IER5L, IFFO1, IFFO2, IFI16, IFI27, IFI27L1, IFI30, IFI35, IFI44, IFI6, IFIH1, IFIT1, IFIT2, IFIT3, IFIT5, IFITM1,
IFITM10, IFITM2, IFNAR1, IFNAR2, IFNGR1, IFNGR2, IFNLR1, IFRD1, IFRD2, IFT122, IFT140, IFT172, IFT20, IFT22, IFT25, IFT38, IFT43, IFT46, IFT52, IFT54, IFT56, IFT57, IFT70A, IFT70B, IFT74,
IFT80, IFT81, IFT88, IFTAP, IGBP1, IGDCC3, IGDCC4, IGF1, IGF1R, IGF2BP1, IGF2BP2, IGF2BP3, IGF2R, IGFBP3, IGFBP4, IGFBP5, IGFBP6, IGFBP7, IGFBPL1, IGFL3, IGFL4, IGFLR1, IGHMBP2, IGHV3-48, IGKC,
IGLJ7, IGLON5, IGLV1-36, IGLV1-40, IGLV1-47, IGLV1-51, IGLV2-18, IGLV2-23, IGLV2-33, IGLV3-21, IGLV3-22, IGLV3-32, IGLV4-3, IGLV4-60, IGLV4-69, IGLV6-57, IGLV8-61, IGLV9-49, IGSF1, IGSF11, IGSF21, IGSF22, IGSF3, IGSF8, IGSF9,
IGSF9B, IHH, IK, IKBIP, IKBKB, IKBKE, IKBKG, IKZF1, IKZF2, IKZF3, IKZF4, IKZF5, IL10RA, IL10RB, IL11, IL12A, IL12B, IL12RB1, IL12RB2, IL13, IL13RA1, IL15, IL15RA, IL17B, IL17D,
IL17RA, IL17RB, IL17RC, IL17RD, IL17RE, IL17REL, IL18, IL18R1, IL18RAP, IL1R1, IL1RAP, IL1RAPL2, IL20, IL20RA, IL21R, IL23A, IL27RA, IL3RA, IL4, IL40, IL4I1, IL4R, IL5, IL5RA, IL6R,
IL6ST, IL7, IL7R, ILDR1, ILDR2, ILF2, ILF3, ILK, ILKAP, ILRUN, IMMP1L, IMMP2L, IMMT, IMP3, IMP4, IMPA1, IMPA2, IMPACT, IMPDH1, IMPDH2, INA, INAFM1, INAFM2, INAVA, INCA1,
INCENP, INF2, ING1, ING2, ING3, ING4, ING5, INHA, INHBA, INHBB, INHBE, INIP, INKA1, INKA2, INO80, INO80B, INO80B-WBP1, INO80C, INO80D, INO80E, INPP1, INPP4A, INPP4B, INPP5A, INPP5B,
INPP5D, INPP5E, INPP5F, INPP5K, INPPL1, INSIG1, INSIG2, INSM1, INSM2, INSR, INSRR, INSYN1, INSYN2A, INTS1, INTS10, INTS11, INTS12, INTS13, INTS14, INTS15, INTS2, INTS3, INTS4, INTS5, INTS6,
INTS6L, INTS7, INTS8, INTS9, INTU, INVS, IP6K1, IP6K2, IPCEF1, IPMK, IPO11, IPO13, IPO4, IPO5, IPO7, IPO8, IPO9, IPPK, IQANK1, IQCB1, IQCC, IQCE, IQCH, IQCK, IQCN,
IQGAP1, IQGAP2, IQGAP3, IQSEC1, IQSEC2, IQUB, IRAG2, IRAK1, IRAK1BP1, IRAK2, IRAK3, IRAK4, IREB2, IRF1, IRF2, IRF2BP1, IRF2BP2, IRF2BPL, IRF3, IRF4, IRF6, IRF7, IRF8, IRF9, IRGM,
IRGQ, IRS1, IRS2, IRS4, IRX1, IRX2, IRX2-DT, IRX3, IRX4, IRX5, IRX6, ISCA1, ISCA2, ISCU, ISG15, ISG20, ISG20L2, ISL1, ISL2, ISLR2, ISM1, ISM2, ISOC1, ISOC2, IST1,
ISY1, ISYNA1, ITCH, ITFG1, ITFG2, ITGA1, ITGA11, ITGA2, ITGA2B, ITGA3, ITGA4, ITGA5, ITGA6, ITGA7, ITGA9, ITGAE, ITGAL, ITGAM, ITGAV, ITGAX, ITGB1, ITGB1BP1, ITGB2, ITGB3, ITGB3BP,
ITGB4, ITGB5, ITGB7, ITGB8, ITIH4, ITIH5, ITK, ITM2A, ITM2B, ITM2C, ITPA, ITPK1, ITPKA, ITPKB, ITPKC, ITPR1, ITPR2, ITPR3, ITPRID2, ITPRIP, ITPRIPL1, ITPRIPL2, ITSN1, ITSN2, IVD,
IVNS1ABP, IWS1, IZUMO1, IZUMO2, IZUMO4, JADE1, JADE2, JADE3, JAG1, JAG2, JAGN1, JAK1, JAK2, JAK3, JAKMIP1, JAKMIP2, JAM2, JAM3, JARID2, JAZF1, JDP2, JKAMP, JMJD1C, JMJD4, JMJD6,
JMJD7, JMJD8, JMY, JOSD1, JOSD2, JPH1, JPH2, JPH3, JPH4, JPT1, JPT2, JRK, JRKL, JSRP1, JTB, JUN, JUNB, JUND, JUP, KANK1, KANK2, KANK3, KANK4, KANSL1, KANSL1L,
KANSL2, KANSL3, KANTR, KARS1, KASH5, KAT14, KAT2A, KAT2B, KAT5, KAT6A, KAT6B, KAT7, KAT8, KATNA1, KATNAL1, KATNAL2, KATNB1, KATNBL1, KATNIP, KAZALD1, KAZN, KBTBD11, KBTBD2, KBTBD3, KBTBD4,
KBTBD6, KBTBD7, KBTBD8, KCMF1, KCNA1, KCNA3, KCNA4, KCNA5, KCNA6, KCNA7, KCNAB1, KCNAB2, KCNAB3, KCNB1, KCNB2, KCNC1, KCNC3, KCNC4, KCND1, KCND2, KCND3, KCNE3, KCNE5, KCNF1, KCNG1,
KCNG3, KCNH1, KCNH2, KCNH3, KCNH4, KCNH5, KCNH6, KCNH7, KCNH8, KCNIP1, KCNIP2, KCNIP3, KCNIP4, KCNJ10, KCNJ11, KCNJ12, KCNJ13, KCNJ2, KCNJ3, KCNJ4, KCNJ5, KCNJ5-AS1, KCNJ6, KCNK1, KCNK10,
KCNK12, KCNK13, KCNK15, KCNK2, KCNK5, KCNK6, KCNK9, KCNMA1, KCNMB3, KCNMB4, KCNN1, KCNN2, KCNN3, KCNN4, KCNQ1, KCNQ2, KCNQ3, KCNQ4, KCNQ5, KCNRG, KCNS1, KCNS2, KCNS3, KCNT1, KCNT2,
KCNV1, KCP, KCTD1, KCTD10, KCTD11, KCTD12, KCTD13, KCTD14, KCTD15, KCTD16, KCTD17, KCTD18, KCTD19, KCTD2, KCTD20, KCTD21, KCTD3, KCTD5, KCTD6, KCTD7, KCTD8, KCTD9, KDELR1, KDELR2, KDELR3,
KDF1, KDM1A, KDM1B, KDM2A, KDM2B, KDM3A, KDM3B, KDM4A, KDM4B, KDM4C, KDM4D, KDM5A, KDM5B, KDM5C, KDM5D, KDM6A, KDM6B, KDM7A, KDM8, KDR, KDSR, KEAP1, KEL, KGD4, KHDC1,
KHDC4, KHDRBS1, KHDRBS2, KHDRBS3, KHK, KHNYN, KHSRP, KIAA0040, KIAA0232, KIAA0319, KIAA0319L, KIAA0513, KIAA0586, KIAA0753, KIAA0825, KIAA0930, KIAA1143, KIAA1191, KIAA1217, KIAA1328, KIAA1549, KIAA1549L, KIAA1586, KIAA1614, KIAA1671,
KIAA1958, KIAA2013, KICS2, KIDINS220, KIF11, KIF12, KIF13A, KIF13B, KIF14, KIF15, KIF16B, KIF17, KIF18A, KIF18B, KIF19, KIF1A, KIF1B, KIF1C, KIF20A, KIF20B, KIF21A, KIF21B, KIF22, KIF23, KIF26A,
KIF26B, KIF27, KIF2A, KIF2C, KIF3A, KIF3C, KIF4A, KIF5A, KIF5B, KIF6, KIF7, KIF9, KIFAP3, KIFBP, KIFC1, KIFC2, KIN, KIRREL1, KIRREL2, KIRREL3, KISS1R, KIT, KITLG, KIZ, KL,
KLC1, KLC2, KLC3, KLC4, KLF1, KLF10, KLF11, KLF13, KLF14, KLF15, KLF16, KLF2, KLF3, KLF4, KLF6, KLF7, KLF8, KLF9, KLHDC1, KLHDC10, KLHDC2, KLHDC3, KLHDC4, KLHDC7A, KLHDC8A,
KLHDC8B, KLHDC9, KLHL11, KLHL12, KLHL17, KLHL18, KLHL2, KLHL20, KLHL21, KLHL22, KLHL23, KLHL24, KLHL25, KLHL26, KLHL27, KLHL28, KLHL29, KLHL3, KLHL31, KLHL32, KLHL33, KLHL35, KLHL36, KLHL4, KLHL42,
KLHL5, KLHL7, KLHL8, KLHL9, KLK10, KLK13, KLK2, KLK6, KLK7, KLKB1, KLLN, KLRG1, KLRG2, KMT2A, KMT2B, KMT2C, KMT2D, KMT2E, KMT5A, KMT5B, KMT5C, KNCN, KNDC1, KNL1, KNOP1,
KNSTRN, KNTC1, KPNA1, KPNA2, KPNA3, KPNA4, KPNA5, KPNA6, KPNB1, KPTN, KRABD2, KRABD3, KRABD4, KRABD5, KRAS, KRCC1, KREMEN1, KREMEN2, KRI1, KRIT1, KRR1, KRT10, KRT10-AS1, KRT17, KRT18,
KRT19, KRT222, KRT7, KRT71, KRT8, KRTAP10-12, KRTAP10-5, KRTAP10-6, KRTAP23-1, KRTAP5-5, KRTAP5-6, KRTCAP2, KRTCAP3, KRTDAP, KSR1, KSR2, KTI12, KTN1, KXD1, KYAT1, KYAT3, L1CAM, L1TD1, L2HGDH, L3HYPDH,
L3MBTL1, L3MBTL2, L3MBTL3, L3MBTL4, LACC1, LACTB, LACTB2, LAGE3, LAMA1, LAMA2, LAMA3, LAMA5, LAMB1, LAMB2, LAMB3, LAMB4, LAMC1, LAMC2, LAMP1, LAMP2, LAMP3, LAMTOR1, LAMTOR2, LAMTOR3, LAMTOR4,
LAMTOR5, LANCL1, LANCL2, LAP3, LAPTM4A, LAPTM4B, LAPTM5, LARGE1, LARGE2, LARP1, LARP1B, LARP4, LARP4B, LARP6, LARP7, LARS1, LARS2, LAS1L, LASP1, LAT2, LATS1, LATS2, LAYN, LBH, LBHD1,
LBHD2, LBR, LBX1, LBX2, LCA5, LCA5L, LCK, LCLAT1, LCMT1, LCMT2, LCN10, LCN2, LCOR, LCORL, LCP1, LCP2, LCTL, LDAF1, LDAH, LDB1, LDB2, LDHA, LDHAL6A, LDHB, LDHC,
LDHD, LDLR, LDLRAD3, LDLRAD4, LDLRAP1, LDOC1, LEF1, LEFTY1, LEKR1, LEMD1, LEMD2, LEMD3, LENG1, LENG8, LEO1, LEPR, LEPROT, LEPROTL1, LETM1, LETM2, LETMD1, LFNG, LGALS1, LGALS12, LGALS3,
LGALS3BP, LGALS7, LGALS8, LGALSL, LGI2, LGI3, LGI4, LGMN, LGR4, LGR5, LGR6, LHB, LHCGR, LHFPL1, LHFPL2, LHFPL3, LHFPL4, LHFPL6, LHPP, LHX1, LHX2, LHX3, LHX4, LHX5, LHX6,
LHX9, LIAS, LIAT1, LIFR, LIG1, LIG3, LIG4, LILRA1, LILRA2, LILRB3, LIMA1, LIMCH1, LIMD1, LIMD2, LIME1, LIMK1, LIMK2, LIMS1, LIN28A, LIN28B, LIN37, LIN52, LIN54, LIN7A, LIN7B,
LIN7C, LIN9, LINC02694, LINC02881, LINC02961, LINC03040, LINC03042, LINGO1, LINS1, LIPA, LIPE, LIPG, LIPH, LIPT1, LIPT2, LITAF, LITAFD, LIX1L, LKAAEAR1, LLGL1, LLGL2, LLPH, LMAN1, LMAN2, LMAN2L,
LMBR1, LMBR1L, LMBRD1, LMBRD2, LMCD1, LMF1, LMF2, LMLN, LMNA, LMNB1, LMNB2, LMNTD2, LMO1, LMO2, LMO3, LMO4, LMOD1, LMTK1, LMTK2, LMTK3, LMX1A, LMX1B, LNP1, LNPEP, LNPK,
LNX1, LNX2, LOC100505841, LOC102723971, LOC102724594, LOC112694756, LOC400499, LOC402624, LOC441493, LOC645967, LOC730098, LONP1, LONP2, LONRF1, LONRF2, LONRF3, LORICRIN, LOX, LOXL1, LOXL2, LOXL3, LOXL4, LPAR1, LPAR2, LPAR3,
LPAR4, LPCAT1, LPCAT2, LPCAT3, LPCAT4, LPGAT1, LPIN1, LPIN2, LPIN3, LPO, LPP, LPXN, LRAT, LRATD1, LRATD2, LRBA, LRCH1, LRCH2, LRCH3, LRCH4, LRFN2, LRFN4, LRFN5, LRGUK, LRIF1,
LRIG1, LRIG2, LRIG3, LRMDA, LRP1, LRP10, LRP11, LRP12, LRP2, LRP2BP, LRP3, LRP5, LRP5L, LRP6, LRP8, LRPAP1, LRPPRC, LRR1, LRRC1, LRRC10B, LRRC14, LRRC15, LRRC20, LRRC23, LRRC24,
LRRC25, LRRC27, LRRC28, LRRC3, LRRC32, LRRC34, LRRC36, LRRC37A3, LRRC37B, LRRC38, LRRC3B, LRRC3C, LRRC4, LRRC40, LRRC41, LRRC42, LRRC43, LRRC45, LRRC46, LRRC47, LRRC49, LRRC4B, LRRC4C, LRRC52, LRRC55,
LRRC56, LRRC57, LRRC58, LRRC59, LRRC61, LRRC63, LRRC7, LRRC71, LRRC74B, LRRC75A, LRRC75B, LRRC8A, LRRC8B, LRRC8C, LRRC8D, LRRC8E, LRRC9, LRRCC1, LRRD1, LRRFIP1, LRRFIP2, LRRIQ3, LRRK1, LRRN1, LRRN2,
LRRN4, LRRTM1, LRRTM3, LRRTM4, LRSAM1, LRTM2, LRTOMT, LRWD1, LSG1, LSM1, LSM10, LSM11, LSM14A, LSM14B, LSM2, LSM3, LSM4, LSM5, LSM6, LSM7, LSM8, LSP1, LSR, LSS, LTA,
LTA4H, LTAP1, LTBP1, LTBP2, LTBP3, LTBP4, LTBR, LTK, LTN1, LTO1, LTV1, LUC7L, LUC7L2, LUC7L3, LURAP1, LURAP1L, LUZP1, LUZP2, LVRN, LXN, LY6E, LY6G5C, LY6G6D, LY6G6E, LY6H,
LY75, LYAR, LYL1, LYN, LYNX1, LYPD1, LYPD3, LYPD5, LYPD6, LYPLA1, LYPLA2, LYPLAL1, LYRM1, LYRM2, LYRM4, LYRM7, LYRM9, LYSET, LYSMD1, LYSMD2, LYSMD3, LYSMD4, LYST, LYVE1, LYZ,
LYZL2, LZIC, LZTFL1, LZTR1, LZTS1, LZTS2, LZTS3, M1AP, M6PR, MAB21L1, MAB21L2, MACC1, MACF1, MACIR, MACO1, MACROD1, MACROD2, MACROH2A1, MACROH2A2, MAD1L1, MAD2L1, MAD2L1BP, MAD2L2, MADCAM1, MADD,
MAEA, MAEL, MAF, MAF1, MAFA, MAFB, MAFF, MAFG, MAFK, MAGEA12, MAGEB1, MAGED2, MAGEE1, MAGEF1, MAGEL2, MAGI1, MAGI2, MAGI3, MAGIX, MAGOH, MAGOHB, MAGT1, MAIP1, MAJIN, MAK,
MAK16, MAL2, MALRD1, MALSU1, MALT1, MAMDC2, MAMDC4, MAML1, MAML2, MAML3, MAMLD1, MAMSTR, MAN1A1, MAN1A2, MAN1B1, MAN1C1, MAN2A1, MAN2A2, MAN2B1, MAN2B2, MAN2C1, MANBA, MANBAL, MANEA, MANEAL,
MANF, MANSC1, MAOA, MAOB, MAP1A, MAP1B, MAP1LC3A, MAP1LC3B, MAP1S, MAP2, MAP2K1, MAP2K2, MAP2K3, MAP2K4, MAP2K5, MAP2K6, MAP2K7, MAP3K1, MAP3K10, MAP3K11, MAP3K12, MAP3K13, MAP3K14, MAP3K15, MAP3K2,
MAP3K20, MAP3K21, MAP3K3, MAP3K4, MAP3K5, MAP3K6, MAP3K7, MAP3K7CL, MAP3K8, MAP3K9, MAP4, MAP4K1, MAP4K2, MAP4K3, MAP4K4, MAP4K5, MAP6, MAP6D1, MAP7, MAP7D1, MAP7D2, MAP7D3, MAP9, MAPDA, MAPK1,
MAPK10, MAPK11, MAPK12, MAPK13, MAPK14, MAPK15, MAPK1IP1L, MAPK3, MAPK4, MAPK6, MAPK7, MAPK8, MAPK8IP1, MAPK8IP2, MAPK8IP3, MAPK9, MAPKAP1, MAPKAPK2, MAPKAPK3, MAPKAPK5, MAPKBP1, MAPRE2, MAPRE3, MAPT, MARCHF1,
MARCHF10, MARCHF2, MARCHF3, MARCHF4, MARCHF5, MARCHF6, MARCHF7, MARCHF8, MARCHF9, MARCKS, MARCKSL1, MARF1, MARK1, MARK2, MARK3, MARK4, MARS1, MARS2, MARVELD1, MARVELD2, MARVELD3, MASP2, MAST1, MAST2, MAST3,
MAST4, MASTL, MAT1A, MAT2A, MAT2B, MATCAP1, MATCAP2, MATK, MATN1, MATN2, MATN3, MATN4, MATR3, MAU2, MAVS, MAX, MAZ, MB, MB21D2, MBD1, MBD2, MBD3, MBD3L1, MBD4, MBD5,
MBD6, MBIP, MBLAC1, MBLAC2, MBNL1, MBNL2, MBNL3, MBOAT1, MBOAT2, MBOAT7, MBP, MBTD1, MBTPS1, MBTPS2, MC1R, MC5R, MCAM, MCAT, MCC, MCCC1, MCCC2, MCCD1, MCEE, MCF2L, MCF2L2,
MCFD2, MCIDAS, MCL1, MCM10, MCM2, MCM3, MCM3AP, MCM4, MCM5, MCM6, MCM7, MCM8, MCM9, MCMBP, MCMDC2, MCOLN1, MCOLN2, MCOLN3, MCPH1, MCRIP1, MCRIP2, MCRS1, MCTP1, MCTP2, MCTS1,
MCU, MCUB, MCUR1, MDC1, MDFI, MDFIC, MDGA1, MDGA2, MDH1, MDH1B, MDH2, MDK, MDM2, MDM4, MDN1, MDP1, MDS2, ME1, ME2, ME3, MEA1, MEAF6, MEAK7, MECOM, MECP2,
MECR, MED1, MED10, MED11, MED12, MED12L, MED13, MED13L, MED14, MED15, MED16, MED17, MED18, MED19, MED20, MED21, MED22, MED23, MED24, MED25, MED26, MED27, MED28, MED29, MED30,
MED31, MED4, MED6, MED7, MED8, MED9, MEF2A, MEF2B, MEF2C, MEF2D, MEGF10, MEGF11, MEGF6, MEGF8, MEGF9, MEIG1, MEIOB, MEIOC, MEIS1, MEIS2, MEIS3, MELK, MELTF, MEMO1, MEN1,
MEOX1, MEOX2, MEPCE, MERTK, MESD, MESP1, MESP2, MEST, MET, METAP1, METAP1D, METAP2, METRN, METRNL, METTL1, METTL13, METTL14, METTL15, METTL16, METTL17, METTL18, METTL21A, METTL22, METTL23, METTL24,
METTL25, METTL25B, METTL26, METTL27, METTL2A, METTL2B, METTL3, METTL4, METTL5, METTL6, METTL8, METTL9, MEX3A, MEX3B, MEX3C, MEX3D, MFAP1, MFAP2, MFAP3, MFAP3L, MFAP4, MFF, MFGE8, MFHAS1, MFN1,
MFN2, MFNG, MFRP, MFSD1, MFSD11, MFSD12, MFSD2A, MFSD2B, MFSD6, MFSD6L, MFSD8, MGA, MGARP, MGAT1, MGAT2, MGAT3, MGAT4A, MGAT4B, MGAT5, MGAT5B, MGLL, MGME1, MGMT, MGP, MGRN1,
MGST1, MGST2, MGST3, MIA2, MIA3, MIB1, MIB2, MICAL1, MICAL2, MICAL3, MICALL1, MICALL2, MICB, MICOS10, MICOS10-NBL1, MICOS13, MICU1, MICU2, MICU3, MID1, MID2, MIDEAS, MIDN, MIEF1, MIEF2,
MIEN1, MIER1, MIER2, MIER3, MIF, MIF4GD, MIGA1, MIGA2, MIIP, MILR1, MIMS1, MIMS2, MINAR1, MINDY1, MINDY2, MINDY3, MINDY4, MINK1, MINPP1, MIOS, MIOX, MIP, MIPEP, MIPOL1, MIR1915HG,
MIR9-1HG, MIS12, MIS18A, MIS18BP1, MISFA, MISO1, MISP3, MITD1, MITF, MIX23, MIXL1, MKI67, MKKS, MKLN1, MKNK1, MKNK2, MKRN1, MKRN2, MKRN3, MKS1, MKX, MLEC, MLF1, MLF2, MLH1,
MLH3, MLKL, MLLT1, MLLT10, MLLT3, MLLT6, MLNR, MLPH, MLST8, MLX, MLXIP, MLXIPL, MLYCD, MMAA, MMAB, MMACHC, MMADHC, MMD, MME, MMEL1, MMGT1, MMP11, MMP14, MMP15, MMP16,
MMP17, MMP23B, MMP24, MMP24OS, MMP25, MMP26, MMP28, MMRN2, MMS19, MMS22L, MMUT, MN1, MNAT1, MND1, MNDA, MNMIP1, MNS1, MNT, MNX1, MOAP1, MOB1A, MOB1B, MOB3A, MOB3B, MOB3C,
MOB4, MOCOS, MOCS1, MOCS2, MOCS3, MOGAT1, MOGAT3, MOGS, MOK, MON1A, MON1B, MON2, MORC2, MORC3, MORF4L1, MORF4L2, MORN1, MORN2, MORN3, MORN4, MORN5, MOSMO, MOSPD1, MOSPD2, MOSPD3,
MOV10, MOV10L1, MOXD1, MPC1, MPC2, MPDU1, MPDZ, MPG, MPHOSPH10, MPHOSPH6, MPHOSPH8, MPHOSPH9, MPI, MPIG6B, MPLKIP, MPND, MPP1, MPP2, MPP3, MPPE1, MPPED2, MPRIP, MPST, MPV17, MPV17L,
MPV17L2, MPZ, MPZL1, MPZL3, MR1, MRAP2, MRAS, MRC2, MRE11, MRFAP1, MRFAP1L1, MRGBP, MRGPRF, MRGPRG, MRI1, MRM1, MRM2, MRM3, MRNIP, MRO, MROH1, MROH5, MROH6, MROH8, MRPL1

Transcription factor: RBBP5 (RB binding protein 5, histone lysine methyltransferase complex subunit)
